Organism: Homo sapiens
Source: Enrichr library GO Biological Process 2026
Set type: genes annotated to a Gene Ontology biological process
Resource: http://www.geneontology.org/

Genes (12):
- BLMH (bleomycin hydrolase)
- BPHL (biphenyl hydrolase like)
- CPS1 (carbamoyl-phosphate synthase 1)
- MTRR (5-methyltetrahydrofolate-homocysteine methyltransferase reductase)
- MTR (5-methyltetrahydrofolate-homocysteine methyltransferase)
- CBS (cystathionine beta-synthase)
- MTHFR (methylenetetrahydrofolate reductase)
- MARS1 (methionyl-tRNA synthetase 1)
- MMUT (methylmalonyl-CoA mutase)
- DPEP1 (dipeptidase 1)
- CTH (cystathionine gamma-lyase)
- NOX4 (NADPH oxidase 4)

Gene list: Homocysteine Metabolic Process (GO:0050667)
